GO0045670 regulation of osteoclast differentiation
Homo sapiens, miEAA, miRWalk GO mature

microRNAs (22):
- hsa-let-7b-5p
- hsa-miR-106b-5p
- hsa-miR-135a-5p
- hsa-miR-135b-5p
- hsa-miR-137-3p
- hsa-miR-146a-5p
- hsa-miR-148a-3p
- hsa-miR-155-5p
- hsa-miR-186-5p
- hsa-miR-192-5p
- hsa-miR-21-5p
- hsa-miR-210-3p
- hsa-miR-215-5p
- hsa-miR-222-3p
- hsa-miR-26b-5p
- hsa-miR-27a-3p
- hsa-miR-30a-5p
- hsa-miR-335-5p
- hsa-miR-423-3p
- hsa-miR-455-3p
- hsa-miR-615-3p
- hsa-miR-93-5p
